# Luo-Agrawal neurodevelopmental syndrome

Organism: Rattus norvegicus
Source: Alliance of Genome Resources disease annotations
Evidence codes: IEA electronic annotation

A syndrome characterized by neurodevelopmental delay, hypotonia, dysmorphic features, and growth restriction with or without structural brain abnormalities that has material basis in homozygous mutation in the WSB2 gene on chromosome 12q24.

Associated genes (1):
- Wsb2 (WD repeat and SOCS box-containing 2): implicated via orthology, IEA based on WSB2 (Hsa)

Identifier: DOID:0070700
Synonyms: WSB2-RELATED DISORDER
Parent terms: is a autosomal recessive disease; is a syndrome
